Organism: Mus musculus
Source: MSigDB 2026.2.Mm, GO biological process

Members (6):
- Ntn4 (netrin 4)
- Fzd4 (frizzled class receptor 4)
- Ndp (Norrie disease (pseudoglioma) (human))
- Cgnl1 (cingulin-like 1)
- Lrp5 (low density lipoprotein receptor-related protein 5)
- Fer (FER tyrosine kinase)

Gene set: GOBP_EXTRACELLULAR_MATRIX_CELL_SIGNALING
extracellular matrix-cell signaling
Exact source: GO:0035426
